autosomal dominant nocturnal frontal lobe epilepsy 3
Mus musculus, Rat Genome Database disease ontology annotations

An autosomal dominant nocturnal frontal lobe epilepsy that has material basis in heterozygous mutation in the CHRNB2 gene on chromosome 1q21.

Identifier: DOID:0060684
Synonyms: ENFL3; EPILEPSY, NOCTURNAL FRONTAL LOBE, TYPE 3; nocturnal frontal lobe epilepsy 3
Parent terms: is a autosomal dominant nocturnal frontal lobe epilepsy
Evidence codes: IAGP association of genotype and phenotype; ISO sequence orthology

Genes annotated directly (1):
- Chrnb2 (cholinergic receptor nicotinic beta 2 subunit): IAGP from MouseDO; ISO from CTD; ISO from OMIM; 1 more
